Curated Gene Ontology annotations of one organism
Evidence codes: EXP inferred from experiment

extracellular region (cellular component, GO:0005576)
- P85505 (Mu-thomitoxin-Hme1a): located in, EXP PMID:18606177
- P85506 (Mu-thomitoxin-Hme1b): located in, EXP PMID:18606177

Organism: Heriaeus mellotteei
